Gene list: NMDA
Species: Homo sapiens
Database: Harmonizome dataset DGIdb Drug Targets 2026
Link: https://dgidb.org/results?searchType=drug&searchTerms=NMDA
Set type: drug
Association: protein-drug associations by data aggregation and curation
Measurement: association by data aggregation

Genes (9):
- GRIN1 (glutamate ionotropic receptor NMDA type subunit 1)
- GRIN2D (glutamate ionotropic receptor NMDA type subunit 2D)
- GRIN2C (glutamate ionotropic receptor NMDA type subunit 2C)
- GRIN2A (glutamate ionotropic receptor NMDA type subunit 2A)
- GRIN2B (glutamate ionotropic receptor NMDA type subunit 2B)
- TSHR (thyroid stimulating hormone receptor)
- HSD17B10 (hydroxysteroid 17-beta dehydrogenase 10)
- KDM4A (lysine demethylase 4A)
- EHMT2 (euchromatic histone lysine methyltransferase 2)
